Phenotype: primordial midbrain channel
Species: Danio rerio
Database: ZFIN single-gene phenotypes, by affected structure or process
Description: The vessel between the anterior cerebral vein and the mid cerebral vein.
Identifier: ZFA:0005017
Synonyms: PMBC
Parent terms: is a vein; part of cranial blood vessel
Aspect: zebrafish anatomy

Genes whose perturbation gives this phenotype (9):
- acvrl1 (activin A receptor like type 1): (increased size) pt504Tg + MO3-acvrl1 ZDB-PUB-150515-10; (dilated) zf531Tg + MO3-acvrl1 ZDB-PUB-140724-6
- amot (angiomotin): (dilated) y1Tg + MO1-amot ZDB-PUB-070820-14; (dilated) y1Tg + MO2-amot ZDB-PUB-070820-14
- arhgef7b (Rho guanine nucleotide exchange factor 7b): (fragile) arhgef7b<m292/m292> (IND) ZDB-PUB-070629-9
- ccm2 (CCM2 scaffold protein): (dilated) ccm2<hi296aTg/hi296aTg>; y1Tg ZDB-PUB-080515-7
- f3a (coagulation factor III, tissue factor a): (morphology) y171Tg + MO1-f3a ZDB-PUB-220408-2
- krit1 (KRIT1 ankyrin repeat containing): (dilated) y1Tg + MO3-krit1 ZDB-PUB-080515-7; (dilated) krit1<t26458/t26458>; y1Tg ZDB-PUB-080515-7
- lnc.tie1 (lnc RNA tyrosine kinase with immunoglobulin-like and EGF-like domains 1, antisense): (increased size) s843Tg + MO1-lnc.tie1 + MO2-lnc.tie1 ZDB-PUB-180508-3; (endothelial cell increased amount) ci5Tg; ubs1Tg + MO1-lnc.tie1 + MO2-lnc.tie1 ZDB-PUB-180508-3; (increased amount) WT + MO1-lnc.tie1 + MO2-lnc.tie1 ZDB-PUB-180508-3
- plekhg5a (pleckstrin homology domain containing, family G (with RhoGef domain) member 5a): (dilated) y1Tg + MO4-plekhg5a ZDB-PUB-081001-19; (dilated) y1Tg + MO3-plekhg5a ZDB-PUB-081001-19
- plekhg5b (pleckstrin homology domain containing, family G (with RhoGef domain) member 5b): (dilated) y1Tg + MO1-plekhg5b ZDB-PUB-081001-19; (dilated) y1Tg + MO2-plekhg5b ZDB-PUB-081001-19
